Set: GOBP_MITOCHONDRIAL_PROTEIN_PROCESSING
Species: Mus musculus
Database: MSigDB 2026.2.Mm, GO biological process
Description: mitochondrial protein processing
Exact source: GO:0034982

Members (10):
- Afg3l1 (AFG3-like AAA ATPase 1)
- Afg3l2 (AFG3-like AAA ATPase 2)
- Atp23 (ATP23 metallopeptidase and ATP synthase assembly factor homolog)
- Oma1 (OMA1 zinc metallopeptidase)
- Parl (presenilin associated, rhomboid-like)
- Pmpca (peptidase (mitochondrial processing) alpha)
- Pmpcb (peptidase (mitochondrial processing) beta)
- Spg7 (SPG7, paraplegin matrix AAA peptidase subunit)
- Stoml2 (stomatin (Epb7.2)-like 2)
- Yme1l1 (YME1-like 1 (S. cerevisiae))
